GO term: guanyl-nucleotide exchange factor activity
Species: Candidozyma auris
Database: Gene Ontology annotations
Description: Stimulates the exchange of GDP to GTP on a signaling GTPase, changing its conformation to its active form. Guanine nucleotide exchange factors (GEFs) act by stimulating the release of guanosine diphosphate (GDP) to allow binding of guanosine triphosphate (GTP), which is more abundant in the cell under normal cellular physiological conditions.
Identifier: GO:0005085
Synonyms: GDP-dissociation stimulator activity; GDS; GEF; guanyl-nucleotide release factor activity; guanyl-nucleotide releasing factor; Rho guanine nucleotide exchange factor
Parent terms: is a GTPase regulator activity
Aspect: molecular function
Evidence codes: IEA electronic annotation; IMP mutant phenotype

Genes annotated directly (1):
- CDC25: enables, IMP PMID:37671881

Genes annotated directly: enables, IEA (11):
- B9J08_000060
- B9J08_000587
- B9J08_003624
- B9J08_004677
- B9J08_004729
- B9J08_005377
- CJI97_000066
- CJI97_000582
- CJI97_002365
- CJI97_003380
- CJI97_004722
